Organism: Homo sapiens
Source: Harmonizome dataset GO Biological Process Annotations 2023
Set type: biological process
Association: gene-biological process associations from curated gene annotations
Measurement: association by literature curation

Genes (15):
ADCY6 AQP1 AQP2 AQP3 AQP4 AQP6 CYP11B2 CYP4A11 CYP4F12 CYP4F2 MYO5B PRKACA PRKACB PRKACG WFS1

Set: renal water homeostasis
Renal process involved in the maintenance of an internal steady state of water in the body. (Gene Ontology, GO_0003091)
Link: http://amigo.geneontology.org/amigo/term/GO_0003091
